Organism: Mus musculus
Source: CellMarker 2.0
Tissue: Extra-embryonic tissue
Condition: normal

Marker genes (2):
- Rhox5 (reproductive homeobox 5): experiment (PMID 31086336)
- Trap1a (tumor rejection antigen P1A): experiment (PMID 31086336)

Cell type: Extra-embryonic cell, Extra-embryonic tissue
Papers: Molecular recording of mammalian embryogenesis. Nature 2019 (PMID 31086336)
